# positive regulation of monocyte differentiation (GO:0045657)

Organism: Homo sapiens
Source: miEAA, GO Annotations indirect mature

microRNAs (210):
hsa-miR-3180-5p, hsa-miR-548f-3p, hsa-miR-215-5p, hsa-miR-6809-3p, hsa-miR-4760-5p, hsa-miR-6859-5p, hsa-miR-6732-5p, hsa-miR-5195-3p, hsa-miR-3944-5p, hsa-miR-128-2-5p, hsa-miR-4441, hsa-miR-181a-5p, hsa-miR-141-5p, hsa-miR-3125, hsa-miR-4709-3p, hsa-miR-769-3p, hsa-miR-27b-3p, hsa-miR-7843-3p, hsa-miR-26b-5p, hsa-miR-192-5p, hsa-miR-100-3p, hsa-miR-581, hsa-miR-638, hsa-miR-6894-5p, hsa-miR-29b-3p,
hsa-miR-3187-3p, hsa-miR-3916, hsa-miR-3910, hsa-miR-30a-5p, hsa-miR-6832-3p, hsa-miR-208a-5p, hsa-miR-485-5p, hsa-miR-6837-5p, hsa-miR-185-5p, hsa-miR-6884-5p, hsa-miR-183-5p, hsa-miR-6124, hsa-miR-6877-5p, hsa-miR-624-3p, hsa-miR-5692b, hsa-miR-5192, hsa-miR-1207-5p, hsa-miR-2115-5p, hsa-miR-335-5p, hsa-miR-331-3p, hsa-miR-216a-3p, hsa-miR-134-3p, hsa-miR-548av-3p, hsa-miR-6832-5p, hsa-miR-5692c,
hsa-miR-1271-5p, hsa-miR-7852-3p, hsa-miR-27a-3p, hsa-miR-208b-5p, hsa-miR-4529-5p, hsa-miR-6845-5p, hsa-miR-29c-3p, hsa-miR-4768-5p, hsa-miR-4306, hsa-let-7a-5p, hsa-miR-4755-5p, hsa-miR-148a-5p, hsa-miR-548az-3p, hsa-miR-29a-3p, hsa-miR-498-5p, hsa-miR-6868-3p, hsa-miR-5739, hsa-miR-8070, hsa-miR-30e-5p, hsa-miR-30d-5p, hsa-miR-3614-3p, hsa-miR-6852-5p, hsa-miR-495-5p, hsa-miR-93-5p, hsa-miR-181b-5p,
hsa-miR-181c-5p, hsa-miR-3185, hsa-miR-6840-3p, hsa-miR-7113-5p, hsa-miR-4292, hsa-miR-1226-3p, hsa-miR-193b-5p, hsa-miR-664b-3p, hsa-miR-623, hsa-miR-145-5p, hsa-miR-128-3p, hsa-miR-6883-5p, hsa-miR-7114-5p, hsa-miR-5190, hsa-miR-4270, hsa-miR-548at-5p, hsa-miR-22-5p, hsa-miR-221-3p, hsa-miR-4713-3p, hsa-miR-30e-3p, hsa-miR-3686, hsa-miR-125b-5p, hsa-miR-3140-3p, hsa-miR-877-5p, hsa-miR-548g-3p,
hsa-miR-4753-3p, hsa-miR-744-5p, hsa-miR-1321, hsa-miR-204-5p, hsa-miR-501-5p, hsa-miR-3978, hsa-miR-671-5p, hsa-miR-211-5p, hsa-miR-4505, hsa-miR-4297, hsa-miR-4720-3p, hsa-miR-4644, hsa-miR-502-5p, hsa-miR-6762-5p, hsa-miR-548ar-3p, hsa-miR-5692a, hsa-miR-505-3p, hsa-miR-3977, hsa-miR-6734-3p, hsa-miR-5696, hsa-miR-6835-3p, hsa-miR-128-1-5p, hsa-miR-5580-5p, hsa-miR-6791-5p, hsa-miR-6833-3p,
hsa-miR-4470, hsa-miR-4693-3p, hsa-miR-6784-5p, hsa-miR-6875-3p, hsa-miR-1227-5p, hsa-miR-4685-5p, hsa-miR-765, hsa-miR-5584-3p, hsa-miR-5091, hsa-miR-3674, hsa-miR-218-5p, hsa-miR-656-3p, hsa-miR-4756-5p, hsa-miR-423-5p, hsa-miR-152-3p, hsa-miR-340-5p, hsa-miR-3148, hsa-miR-3667-3p, hsa-miR-124-3p, hsa-miR-7154-3p, hsa-miR-5787, hsa-miR-30d-3p, hsa-miR-182-5p, hsa-miR-4739, hsa-miR-4640-3p,
hsa-miR-7108-5p, hsa-miR-7847-3p, hsa-miR-149-3p, hsa-miR-8061, hsa-miR-6785-5p, hsa-miR-96-5p, hsa-miR-766-5p, hsa-miR-6083, hsa-miR-28-5p, hsa-miR-5006-3p, hsa-miR-3182, hsa-miR-3681-3p, hsa-miR-4732-5p, hsa-miR-1277-5p, hsa-miR-335-3p, hsa-miR-548an, hsa-miR-3157-5p, hsa-miR-106b-5p, hsa-miR-4728-5p, hsa-miR-488-5p, hsa-miR-130b-3p, hsa-miR-665, hsa-miR-5197-5p, hsa-miR-153-5p, hsa-miR-324-5p,
hsa-miR-30a-3p, hsa-miR-4731-5p, hsa-miR-382-5p, hsa-miR-4504, hsa-miR-5581-5p, hsa-miR-148b-3p, hsa-miR-30c-5p, hsa-miR-4695-5p, hsa-miR-3135b, hsa-miR-450b-3p, hsa-miR-376a-5p, hsa-miR-548e-3p, hsa-miR-506-3p, hsa-miR-579-3p, hsa-miR-103a-2-5p, hsa-miR-184, hsa-miR-663b, hsa-miR-181d-5p, hsa-miR-5582-3p, hsa-miR-6499-3p, hsa-miR-4768-3p, hsa-miR-4422, hsa-miR-130a-3p, hsa-miR-1250-3p, hsa-miR-93-3p,
hsa-miR-627-3p, hsa-miR-452-5p, hsa-miR-4786-3p, hsa-miR-548a-3p, hsa-miR-3074-5p, hsa-miR-18a-5p, hsa-miR-6507-5p, hsa-miR-6754-5p, hsa-miR-98-5p, hsa-miR-30b-5p
